Organism: Homo sapiens
Source: Harmonizome dataset GO Biological Process Annotations 2015
Set type: biological process

Genes (16):
- ADCYAP1 (adenylate cyclase activating polypeptide 1)
- ASCL2 (achaete-scute family bHLH transcription factor 2)
- DICER1 (dicer 1, ribonuclease III)
- ETV5 (ETS variant transcription factor 5)
- GFAP (glial fibrillary acidic protein)
- HES1 (hes family bHLH transcription factor 1)
- LTA (lymphotoxin alpha)
- LYN (LYN proto-oncogene, Src family tyrosine kinase)
- NOTCH1 (notch receptor 1)
- PLAG1 (PLAG1 zinc finger)
- PRKCH (protein kinase C eta)
- PRKCI (protein kinase C iota)
- RNF10 (ring finger protein 10)
- SKI (SKI proto-oncogene)
- SOX11 (SRY-box transcription factor 11)
- TSPO (translocator protein)

Gene set: regulation of glial cell proliferation
Any process that modulates the frequency, rate or extent of glial cell proliferation. (Gene Ontology, GO_0060251)
Link: http://amigo.geneontology.org/amigo/term/GO:0060251
